presynapse
Mus musculus, miEAA, miRPathDB GO Cellular component mature

microRNAs (6):
mmu-miR-1983 mmu-miR-1b-3p mmu-miR-3097-5p mmu-miR-3964 mmu-miR-412-3p mmu-miR-471-3p
